Organism: Rattus norvegicus
Source: Gene Ontology annotations
Aspect: molecular function
Evidence codes: IBA biological aspect of ancestor; IEA electronic annotation; ISO sequence orthology

Genes annotated directly (2):
- Dusp4 (dual specificity phosphatase 4): enables, ISO
- Dusp10 (dual specificity phosphatase 10): enables, IBA; IEA; ISO

Genes annotated directly: enables, IBA (5):
Dusp16, Dusp6, Dusp7, Dusp8, Dusp9

GO term: protein tyrosine/threonine phosphatase activity
Catalysis of the reactions: protein threonine phosphate + H2O = protein threonine + phosphate; and protein tyrosine phosphate + H2O = protein tyrosine + phosphate.
Identifier: GO:0008330
Parent terms: is a phosphoprotein phosphatase activity
